# oculocutaneous albinism type III

Organism: Caenorhabditis elegans
Source: Alliance of Genome Resources disease annotations
Evidence codes: IEA electronic annotation

An oculocutaneous albinism that has material basis in an autosomal recessive mutation of the TYRP1 gene on chromosome 9p23.

Associated genes (5):
- tyr-3 (Putative tyrosinase-like protein tyr-3): implicated via orthology, IEA based on TYRP1 (Hsa)
- tyr-2 (ShKT domain-containing protein): implicated via orthology, IEA based on TYRP1 (Hsa)
- tyr-5 (Tyrosinase copper-binding domain-containing protein): implicated via orthology, IEA based on TYRP1 (Hsa)
- tyr-4 (ShKT domain-containing protein): implicated via orthology, IEA based on TYRP1 (Hsa)
- tyr-1 (Putative tyrosinase-like protein tyr-1): implicated via orthology, IEA based on TYRP1 (Hsa)

Identifier: DOID:0070097
Synonyms: albinism 3; albinism III; OCA3; oculocutaneous albinism type 3; ROCA; rufous OCA
Parent terms: is a Nonsyndromic Oculocutaneous Albinism
